Trace amine-associated receptor-1 (TAAR1)
Therapeutic Target Database, successful target

Gene: TAAR1
Synonyms: Trace amine receptor 1; TaR-1; TAAR1
Class: GPCR rhodopsin
Function: Receptor for trace amines, including beta- phenylethylamine (b-PEA), p-tyramine (p-TYR), octopamine and tryptamine, with highest affinity for b-PEA and p-TYR. Unresponsive to classical biogenic amines,such as epinephrine and histamine and only partially activated by dopamine and serotonine. Trace amines are biogenic amines present in very low levels in mammalian tissues. Although some trace amineshave clearly defined roles as neurotransmitters in invertebrates, the extent to which they function as true neurotransmitters in vertebrates has remained speculative. Trace amines are likely to be involved in a variety of physiological functions that have yet to be fully understood. The signal transduced by this receptor is mediated by the G(s)-class of G-proteins which activate adenylate cyclase.

Drugs by highest clinical status
Approved: Lisdexamfetamine (modulator); Amphetamine (modulator); Dextroamphetamine (modulator); Hydroxyamphetamine Hydrobromide (modulator)
Phase 3: NT0202 (agonist); SPD-465 (agonist); SEP-363856 (agonist)
Phase 1: RG-7351 (agonist)
Investigative: EPPTB (antagonist); R(-)amphetamine (agonist); tyramine (agonist); 3-iodothyronamine (agonist); RO5166017 (agonist)
